Gene set: Hyperekplexia hereditary
Species: Homo sapiens
Database: Enrichr library Rare Diseases GeneRIF ARCHS4 Predictions
Set type: genes associated with a disease
Resource: https://www.ncbi.nlm.nih.gov/gene/about-generif

Genes (200):
ABCC6P1 ABCC8 AC226119.4 ACCSL ACTL8 ADAD1 AMER3 ANKS1B AP3B2 ARB2BP ARMC2 ATCAY ATL1 ATP6V0E2 AURKC BCL2L10 BEX1 BEX2 BMERB1 BOD1 BSCL2 BTG4 C11orf40 CADPS CALM1
CCDC27 CCNB3 CDH18 CDH8 CFAP58 CNBD1 CNRIP1 CNTN1 CPE DCDC2 DIRAS2 DLG2 DLGAP1 DMRTB1 DNMT1 DPF1 DPPA3 DPPA3P2 DPPA5 DYNC1I1 EBLN1 EIF4E1B ELMOD1 EZHIP FAM220A
FAM228A FAM90A24 FBXW12 FGF14 FIGLA FRRS1L FUT9 FXYD6 G6PC2 GABBR2 GABRA1 GABRG2 GAD2 GDF9 GEMIN5 GNAO1 GTF2A1L H1-8 HNRNPA1P8 HSF2BP INS KATNAL1 KCNC1 KCNC2 KHDC3L
KIF3A KIF3C KIF5A KPNA7 MAP2 MAPK10 MAPK8IP2 MAPT MAST1 MKRN6P MSRA MYT1L NALCN NANOS1 NAP1L5 NAPB NCAPD2P1 NDRG4 NELL1 NLRP11 NLRP13 NLRP4 NLRP9 NMNAT2 NPM2
NRXN1 NSG1 NYAP2 OOEP OOSP1 OOSP2 OR8G5 PABPN1L PAIP1 PAK3 PCP4L1 PDE6C PDE8B PHACTR3 PIWIL3 PKD1L3 PNMA2 PPP2R2C PREPL PRKCG PTPRN PTPRN2 RAB3A RAB3C RALYL
RASGRF1 RBFOX3 REC114 RGS7 RIC3 RIIAD1 RIMKLA RP1-253B10.1 RP11-91P24.3 RP3-454G6.2 RPH3A RTN1 RTN3 SCD5 SCG3 SCG5 SCN2A SCN2B SCN3B SERINC1 SH3GL2 SKOR1 SLC12A5 SLC22A17 SLC24A2
SLC32A1 SLC4A10 SLC5A11 SLC8A2 SNAP25 SNAP91 SOHLH2 STXBP1 SULT4A1 SUPT20HL2 SVOP SYP SYT1 SYT11 SYT16 TAGLN3 TECTA TIAM1 TM2D3 TMEM130 TMEM59L TMOD2 TPRXL TRIM77 TSPAN7
TSPYL1 TTC3 TUBB7P TUBB8 TUBB8B TUBB8P10 TUBB8P4 TUBB8P6 TUBB8P7 TUBB8P9 TUBBP5 TUBG2 UNC13A UNC13C UNC79 USP2 WASF1 WEE2 ZAR1 ZAR1L ZC2HC1B ZNF155 ZNF365 ZNF840P ZP4
